# one-carbon metabolic process

Organism: Homo sapiens
Source: miEAA, miRPathDB GO Biological process mature

microRNAs (3):
hsa-miR-203a-5p, hsa-miR-29b-1-5p, hsa-miR-7114-5p
